Organism: Homo sapiens
Source: Human Phenotype Ontology gene annotations
Further genes annotated only to more specific terms: 526

Genes with this phenotype in their diseases (15):
- CHD7 (chromodomain helicase DNA binding protein 7): CHARGE syndrome (OMIM:214800)
- FKRP (fukutin related protein): muscular dystrophy-dystroglycanopathy (congenital with brain and eye anomalies), type A1 (OMIM:236670)
- POMT2 (protein O-mannosyltransferase 2): muscular dystrophy-dystroglycanopathy (congenital with brain and eye anomalies), type A1 (OMIM:236670)
- ZMPSTE24 (zinc metallopeptidase STE24): Hutchinson-Gilford progeria syndrome (ORPHA:740, frequent)
- LSM11 (LSM11, U7 small nuclear RNA associated): Aicardi-Goutieres syndrome 8 (OMIM:619486, 2/2)
- LARGE1 (LARGE xylosyl- and glucuronyltransferase 1): muscular dystrophy-dystroglycanopathy (congenital with brain and eye anomalies), type A1 (OMIM:236670)
- POMT1 (protein O-mannosyltransferase 1): muscular dystrophy-dystroglycanopathy (congenital with brain and eye anomalies), type A1 (OMIM:236670)
- LMNA (lamin A/C): Hutchinson-Gilford progeria syndrome (ORPHA:740, frequent)
- STAG1 (STAG1 cohesin complex component): STAG1-related intellectual disability-facial dysmorphism-gastroesophageal reflux syndrome (ORPHA:502434, occasional)
- NIPBL (NIPBL cohesin loading factor): Cornelia de Lange syndrome 1 (OMIM:122470)
- RIPK4 (receptor interacting serine/threonine kinase 4): Bartsocas-Papas syndrome 1 (OMIM:263650, 1/1); Bartsocas-Papas syndrome (ORPHA:1234, very frequent)
- NEK1 (NIMA related kinase 1): Orofaciodigital syndrome type 2 (ORPHA:2751, very rare)
- FKTN (fukutin): muscular dystrophy-dystroglycanopathy (congenital with brain and eye anomalies), type A1 (OMIM:236670)
- FXR1 (FMR1 autosomal homolog 1): myopathy, congenital proximal, with minicore lesions (OMIM:618823)
- TMEM216 (transmembrane protein 216): Joubert syndrome 2 (OMIM:608091)

Phenotype: Hypoplastic male external genitalia
Underdevelopment of part or all of the male external reproductive organs (which include the penis, the scrotum and the urethra).
Identifier: HP:0000050
Synonyms: Hypoplastic male genitalia; Small male external genitalia; Underdeveloped male genitalia
Parent terms: is a Abnormal male external genitalia morphology; is a External genital hypoplasia
Child terms with annotated genes: Small scrotum (74); Decreased testicular size (196); Hypoplasia of penis (434)
